Organism: Caenorhabditis elegans
Source: Gene Ontology annotations
Aspect: molecular function
Evidence codes: IDA direct assay

Genes annotated directly (1):
- bet-1 (Bromodomain-containing protein bet-1): enables, IDA PMID:20181741

GO term: histone H4K16ac reader activity
A histone reader that recognizes a histone H4 acetylated at lysine 16.
Identifier: GO:0140046
Parent terms: is a histone H4 reader activity
